anterior region determination (GO:0007355)
Drosophila melanogaster, FlyEnrichr library GO Biological Process GeneRIF Predicted zscore

Set type: genes predicted for the term from their co-expression with genes already linked to it

Genes (52):
- CtBP (C-terminal Binding Protein)
- dlp (dally-like)
- mbt (mushroom bodies tiny)
- trn (tartan)
- Wnt5 (Wnt oncogene analog 5)
- Delta (delta)
- dx (deltex)
- jing (jing)
- N (Notch)
- ck (crinkled)
- heph (hephaestus)
- mnb (minibrain)
- nito (spenito)
- DCP2 (Decapping protein 2)
- Psi (P-element somatic inhibitor)
- S (Star)
- sdk (sidekick)
- psq (pipsqueak)
- Gug (Grunge)
- AGO1 (Argonaute-1)
- tkv (thickveins)
- ADD1 (ADD domain-containing protein 1)
- wde (windei)
- chif (chiffon)
- shg (shotgun)
- nkd (naked cuticle)
- zld (zelda)
- Inx2 (Innexin 2)
- PDZ-GEF (PDZ domain-containing guanine nucleotide exchange factor)
- fj (four-jointed)
- CBP (sarcoplasmic calcium-binding protein)
- chm (chameau)
- Ino80 (INO80 complex subunit)
- ed (echinoid)
- Set8 (SET domain containing 8)
- da (daughterless)
- fz (frizzled)
- Kdm5 (Lysine demethylase 5)
- Btk (Bruton tyrosine kinase)
- gro (groucho)
- chn (charlatan)
- Top2 (Topoisomerase 2)
- Chro (Chromator)
- nmo (nemo)
- ihog (interference hedgehog)
- Tollo (tollo)
- hang (hangover)
- Sfmbt (Scm-related gene containing four mbt domains)
- Inx3 (Innexin 3)
- pzg (putzig)
- H (Hairless)
- fz2 (frizzled 2)
